Organism: Homo sapiens
Source: Enrichr library DisGeNET
Set type: genes associated with a disease
Resource: https://www.disgenet.org

Genes (16):
- BDNF (brain derived neurotrophic factor)
- CRH (corticotropin releasing hormone)
- CRHR1 (corticotropin releasing hormone receptor 1)
- CRP (C-reactive protein)
- DRD4 (dopamine receptor D4)
- FKBP5 (FKBP prolyl isomerase 5)
- FOXP2 (forkhead box P2)
- HTR2A (5-hydroxytryptamine receptor 2A)
- KRT7 (keratin 7)
- LINC02210-CRHR1 (LINC02210-CRHR1 readthrough)
- MAOA (monoamine oxidase A)
- NR3C1 (nuclear receptor subfamily 3 group C member 1)
- OXTR (oxytocin receptor)
- SCLY (selenocysteine lyase)
- SLC6A4 (solute carrier family 6 member 4)
- TAL1 (TAL bHLH transcription factor 1, erythroid differentiation factor)

Gene set: child abuse behavior
